Organism: Homo sapiens
Source: ChEA3, ReMap ChIP-seq library
Content: genes near the strongest ChIP-seq peaks of the factor, merged over experiments

Putative targets (1444):
TRIB3, RNA5SP478, LINC00656, CDCP1, DLGAP1-AS2, MIR6855, BHLHE40-AS1, BHLHE40, GDF15, MIR3189, LAPTM5, ZNF217, DDIT4-AS1, DLGAP1-AS1, ZMYND8, LINC01816, DDIT4, NRSN2-AS1, RTN4, LINC02367, NRSN2, LRRC25, RNU5B-3P, PDIK1L, RBCK1,
LINC00880, LINC00870, MIR3128, RNU4-7P, IRF2BP2, MIR4420, PCBP1-AS1, MRPL48, CLCN6, MTHFR, SUSD1, PIM1, HCG20, XXYLT1-AS2, HKDC1, RN7SL36P, RNU6-543P, RNU6-560P, MAP1LC3B2, MIR3190, LINC01768, SERPINE1, LINC02288, LINC00885, BBC3,
ADAMTS14, TXNDC2, MIR223, HS1BP3-IT1, NAV2-AS3, LINC01413, MLPH, MAD2L1BP, GTPBP2, SLC35F6, CENPA, LINC00881, MIR4309, PTP4A2, FHL3, LINC02079, PCBP1, UTP11, C11orf24, LINC01975, RN7SKP249, WIPI1, TMSB4X, LINC02323, CYFIP2,
NOS3, NEAT1, COLGALT2, LINC01354, RNU5F-1, ANP32B, LHX3, SSBP4, LCP2, C10orf105, KCNH2, RNU5D-1, EGOT, NRBF2, LUADT1, RNA5SP236, ATP2A3, TSEN15, CD22, RSPH9, LINC00243, FDXR, TNFAIP3, ASPRV1, RN7SL862P,
IRF2BPL, RN7SL66P, RNU6-510P, TH2LCRR, MIR1207, LINC00184, DCTN4, LINC02577, SELPLG, SF3A3, CYB561, FPR3, CCPG1, PIERCE2, LINC01094, CXCL2, RN7SL353P, PAPPA-AS1, FHL2, RNA5SP449, KCNN4, HEMGN, HSPA5, PPP1R15A, AP1S1,
PLEKHF1, LINC02212, GYPC, AVPI1, GAPVD1, PCED1B-AS1, ANKRD33, BLOC1S4, MALAT1, IL13, MOCS1, ADIPOQ-AS1, C1orf116, RNU1-108P, PTTG1IP, CAPG, SH2D6, SREBF1, ENSA, PTP4A3, PTBP1, FPR1, MIR3137, MATN1, KLHDC4,
PFKFB2, IFITM3, RAB6A, MIR612, G0S2, PGPEP1, LINC00926, P2RX7, LINC02029, SUPV3L1, POPDC2, ATP2B4, RASSF5, STAT5A, IKBKE-AS1, LINC00173, PLEKHA4, LINC01977, MIR6124, MIR6504, CXCL3, RNU1-52P, TNRC18, CARINH, CBFA2T3,
ACVRL1, RNVU1-34, HMGN1, BRWD1, RN7SL88P, RN7SL116P, RN7SL734P, LINC00534, FAM174B, MRFAP1L1, SH3BGRL3, TRABD2A, CD55, MIR4745, PTPN7, VSIR, LINC01863, RNU7-186P, KCNG1, BRWD1-AS1, GRIN2C, TMSB10, IL4, KIF2C, LINC01484,
UCP3, RNU6-299P, LINC01993, ZNF175, ST3GAL2, LINC01890, IL6, F2RL3, RN7SL237P, RNU1-7P, LINC01714, CTSB, C20orf203, CD52, ITGB3, RNU5E-1, MIR4653, BRWD1-AS2, UBXN11, ABCG1, FCRLA, SPMIP3, LINC01754, CX3CR1, TYW2,
SCARNA2, RNY3P11, HAPSTR1, FAM110D, PINX1, RNA5SP404, TMEM167B, FOSL2, IL23A, PAN2, C10orf95, RDUR, ZNF77, RNU5E-4P, LINC01888, CCDC9, SACK1F, MIR21, LINC00607, LUCAT1, CCDC174, RNU6-1219P, CERS6-AS1, RNU6-22P, SMIM3,
NOSTRIN, RNU7-107P, LINC00963, C10orf95-AS1, GMPR, LINC01366, ZNF48, UBA6-DT, CSF2, RN7SL470P, LINC01485, UBA6, MIR6508, LINC00964, LINC02038, IER3, ATG9B, RAB33A, KRTAP10-6, KRTAP10-4, LAMB3, RNA5SP327, SH3BGR, RN7SL39P, LCA5L,
RN7SL443P, PECAM1, MIR3187, RBM38, MATN1-AS1, RNA5SP493, ITGA8, RNU6-403P, ADAMTS4, RN7SL149P, HSDL1, SPI1, SLC2A1, DNAAF1, SLC20A1, MAPK1, ANKRD9, SIGLEC6, KCTD14, SLC2A1-DT, RN7SL63P, MIR5010, VILL, MYL11, PPP6R1,
DCUN1D3, ERI2, NDUFS2, CMBL, UCA1, ABCB8, RNU7-169P, MME, ITPKA, TBC1D10B, ICAM2, TMEM44-AS1, SFT2D2, MAG, CBX4, LYRM1, FADS1, MAP3K5, TEX14, IER3-AS1, ZC3H4, SAE1, EMID1, TUBB1, FLOT1,
LYPLAL1, RAD51C, RNF145, MIR6811, LYPLAL1-DT, RAPGEF6, KCNMB2, LINC01655, OR52A5, LINC02561, DERL1, BMP10, TREML2, CANT1, RNU6-1283P, MADD, SLC68A1, RNU6-450P, STK40, ARL8A, IL18RAP, TBC1D31, RNU6-148P, SPN, TMEM140,
RNU6-23P, UCA1-AS1, RNA5SP117, OTUD5, MBOAT1, RN7SKP288, SBNO1, MIR8072, LINC01844, FTH1, SLX4IP, HSD11B1, RN7SL513P, MKNK2, KRTAP10-5, B4GALNT4, MACC1, MKKS, DAP, MIR6775, LINC02570, H4C8, RNU6-169P, MID1IP1-AS1, IL1A,
WEE1, RN7SL251P, DRC1, ABHD5, KMT5A, VAPA, AIFM1, LINC02474, LINC01836, RNF187, TRDMT1, RNU6-722P, EIF1B, EIF1B-AS1, SDC3, FADS6, CBX8, NFE4, RN7SL284P, ABLIM3, MIR4444-1, LIPC, MAPKAPK3, HNRNPA3, PLPPR3,
PIM2, HSPBP1, MIR5196, CMTM3, MYO18B, ATP5F1E, CISH, UBALD2, ROPN1L, ELAPOR1, KLF9, TULP2, KRTAP10-7, CFAP276, LINC02868, MIR6803, ZKSCAN3, DRC10, TPCN1, LINC01585, ALKBH3-AS1, SLC7A5, CEACAM18, GALM, KLF6,
LINC00563, LINC01303, MIR4679-2, ZFP36L1, TXN2, C1orf52, TMEM214, TRPC4AP, MIR320B1, NAGLU, SLC4A1, TPM4, LSM10, LRRC8B, ANO10, RHOH, BRSK1, MEX3C, FCER1G, DUSP10, MID1IP1, MIR5689HG, GAPLINC, ACP2, MEG3,
RNU4-25P, MIR6131, CD247, ACTB, NUCB1, RN7SKP193, MILR1, KLHL6-AS1, USP3, MIR6802, HPCAL1, CMTR1, TFAP2A, LINC01932, EHD1, FMC1, LINC00518, C9orf78, MTHFD2L, NR1H3, RN7SKP155, TMBIM6, CHD4, COX4I2, LUC7L2,
LINC01855, CYTL1, CYRIA, LINC02213, NPPA-AS1, DLG5, DLG5-AS1, FMNL3, AZU1, RNU6-271P, MXD1, PTPRH, FMC1-LUC7L2, RNA5SP75, PIEZO1, SLC6A6, FCRLB, C1orf167, VGF, ACTN4, PLAAT2, PLAAT4, RNU6-244P, TRMO, CDC42,
STAT5B, TENT5C, TMEM273, BDH1, MIR218-2, LINC02257, FBXL14, TMEM86B, ZSCAN31, RNF157, RNA5SP184, MIR1205, PDCD1LG2, CYREN, SNTB2, FFAR1, MIR6804, DNAJB12, CTSZ, PLA2G6, MAFF, KLHL6, LINC01700, FRMD8, SIGLEC12,
LNX1-AS1, USP20, EPB41, HMX3, MIR4494, RNU6-777P, BEST1, MIR650, CACTIN-AS1, IGLV2-8, PEDS1, TBXA2R, PEDS1-UBE2V1, APOA2, RN7SL332P, VSIG4, S100P, GET1, MIR192, RN7SL341P, IGSF3, MIR194-2, IFITM1, MIR4706, MIR1908,
LRRN2, PRKCZ-AS1, MARVELD1, FLYWCH1, TFAP2A-AS1, LINC01825, TOMM40L, MAGIX, RNU4-27P, MIR33B, PLP2, CD82, RNU7-40P, ANGPTL2, BOD1, MIR4772, CYP2R1, CCNL1, RNA5SP494, RFC1, LINC01732, LMOD2, RNU6-152P, MIR6777, RN7SL371P,
MIR146B, EZR, RHBDD1, LINC02252, WDR87, SIPA1L3, RNU11, BIRC6-AS2, PSMA1, CALM2, PTPRB, PDE3B, SCYL3, EOGT, NMI, ALOX12, DAPK2, ZNF627, MIR4487, LSM14A, ELOF1, TM4SF19, TM4SF19-DYNLT2B, HCG14, LINC01004,
KMT2E, SH3GL1, ADGRD1, PTK2, ZNF280D, PXT1, KCTD20, KMT2E-AS1, LINC02901, RNU6-1114P, MIR34A, OR8G1, MIR4698, LINC01800, MIR5187, RCSD1, MIRLET7I, LINC01465, MIR6073, CD53, LINC01635, MIR4736, TAF13, AP3M2, GSN-AS1,
CLIP2, MIR5689, SPAG7, ZBTB14, LINC00668, ENTPD1-AS1, CLIC1, CDHR2, MSH5, MIR6864, STRIP1, MSH5-SAPCD1, LINC01992, SLC35A2, HES1, SLC25A45, ATF7IP2, UCP2, MIR194-2HG, MYCL, RNF130, VIM, CPNE5, LINC02481, HLA-DMA,
LINC00339, AGBL5, CRYBG2, MIR6865, RNU6-11P, ZNF331, LINC01132, DAPK1, TTC39A-AS1, MSL1, RN7SL668P, C11orf96, VAMP5, ASIC4, MICALL2, LPAR5, LINC02563, FAAP20, PRR29-AS1, MIR4492, ISG15, LITAF, FBXO31, IBA57-DT, RNVU1-32,
C12orf76, CCDC162P, BRD2, LINC02332, YOD1, ARAF, IP6K3, NFATC3, LINC00996, IBA57, BCAT1, MIR6516, VMA22, IMP4, HAMP, SCARNA16, IRF1, NRAP, DDR1-DT, DDR1, BIRC2, COA7, TNFRSF8, XAF1, SLC25A37,
MIR4738, UNK, THRB, FZD4, CCDC91, LIF-AS1, COL4A2-AS1, RPS26, MNDA, WDR31, RN7SL835P, TRIM25, MRFAP1, HES4, OAZ1, EZR-AS1, RNF44, LINC01629, PPBP, SPAAR, JSRP1, GLI1, IGLV3-9, H3-3B, MIR4505,
MIR548AT, RNA5SP241, NIT1, PFDN2, TRIM69, CCRL2, ADIPOQ, ST6GAL1, SMG9, USP6NL, LINC02569, FFAR3, B4GALT3, PLXNA2, LINC01258, RNU6-910P, ILRUN, HMX2, ZNF436, CHAF1A, CNOT10, GUCA1B, DCP1A, SEPTIN1, THRB-AS1,
RABGAP1L, SLC33A1, SNORA80D, SNRNP27, CYRIB, ISYNA1, TRPV2, LAT, ANKRD7, ARHGAP18, PARP16, FGGY, RNU5B-1, HSPA1L, SNHG15, NFE2, COPZ1, DUS2, ZNF436-AS1, MIR6769B, VIM-AS1, DDAH2, IFNGR1, KRT72, RNU5A-1,
HDGF, MIR4645, C1QTNF1, ELOVL5, KRT73-AS1, PRR29, HSPA1A, INHBE, CDC42EP1, RNU7-55P, CFAP74, ZSCAN22, NCKAP1, SEL1L, OPN3, SCG3, CNPY2, CXCL9, EIF5, SNORA28, LTN1, FAM240A, ANXA1, GASAL1, ZFAT,
RAB31, ZNF775, SNHG20, SEC14L1, CXCL8, PPCDC, TAF12-DT, THRSP, NT5C1A, TAF12, RN7SL704P, TCEA1, CDC42-IT1, SNORA9, TMEM235, GPR37L1, RN7SL174P, RNU6-761P, MIR635, BTG2-DT, BTG2, PPP1R35, RAPGEF3, BCL3, RN7SKP186,
MTERF2, NBAS, LINC02036, DOLPP1, MIR142, CUEDC2, RGS9BP, MAP1LC3B, FCSK, RNU7-85P, AGBL5-AS1, TBL3, CDC42EP3, NSD2, NPPB, GUCY2EP, NOXO1, GFER, SECTM1, PDE4A, ACSF3, GON4L, SYT11, ACVR1B, LINC02912,
RNA5SP497, AGAP2, C1orf232, ZNF683, ECH1, BSPRY, C20orf202, FGF1, LINC01344, TCP11L2, PRELID3B, ANKRD27, DCAKD, MARCHF4, OPLAH, MARCHF9, RN7SL684P, ACAP2, PRICKLE3, LINC02041, SREBF2, MIR145, MPND, NHLH1, NPPA,
ALDH1L1, RAB11FIP1, BUB3, SACK1A, CCDC97, ZBTB38, XPR1, PSAP, MIR4662B, LINC01273, GPR42, RPS10P7, RNA5SP124, LSM2, LCLAT1, MIR6506, CD2BP2, FAM187A, PSMD13, CDT1, NXF3, EFTUD2, CLIP1, MIR3193, PRAG1,
RN7SL215P, STAP2, H3C2, CLN8, SIRT3, ITPRIP, PI4K2A, CXCL5, PIERCE1, IARS1, CDK4, RN7SKP44, CAP2, RALGDS, RNU7-103P, OR8B12, DNAAF19, RAB14, CDC37, RN7SL823P, CALCB, ZNF518A, TEAD3, RN7SL262P, AHCY,
NRIP3, CPEB1, CPEB1-AS1, PNP, H2AC4, MUC20, REPIN1, MIR3175, OTUD3, MIR7152, TDRKH-AS1, DMXL2, HRCT1, RNU4ATAC17P, IL16, PIP4P1, RNA5SP365, ARL4A, ID1, CSTB, DAZAP2, TMEM120B, GNB1, IL10RA, RNU4-90P,
KRTAP10-8, LINC02037, MAGEA10, RNA5SP252, NSD1, DEK, RN7SL649P, REN, RHBDD2, RNU6-916P, RNU6-491P, CLIP1-AS1, MIR5194, TSPOAP1, ARG2, CCM2, CCDC57, GIPC3, H2BC10, TNFRSF14, DPEP3, MCL1, MIR378H, ART3, IL3,
MYL4, SNORA84, TDRKH, MIR3651, AURKA, SMARCAL1, FAM89A, REXO2, CSTF1, CKAP4, GATA1, PIK3CB, BCL10, MBOAT4, RN7SL502P, MBTPS1, RNA5SP492, ADCY7, ANTXR2, ATP1B3, KCNN3, MIR7-3HG, MIR6750, RAP1GAP, PF4,
CLCN4, YES1, TNFRSF14-AS1, STON2, MRPS2, RN7SL200P, RNF181, GJC2, PRKAR2B, MUC4, MIR143, MIR7-3, SNORC, INMT-MINDY4, ACP5, HDAC6, AP2A2, LASP1, USP9X, BATF, MIIP, NAPB, ENTPD3, KRT73, CIMAP1B,
TYMP, POLM, LGALS3BP, MIMS2, H4C2, SLC39A13, LSM4, MINDY4, RN7SL709P, ASIC3, SPNS1, RNU6-661P, PHF13, RNU6-850P, ETV1, UBAC1, YWHAG, GFAP, CREG1, MIR3922, NR1D1, ZNF593, H3C8, RN7SL568P, LY6G6C,
MIR619, TRIM63, SLAMF6, RNU7-181P, SSH1, WIPF3, LMO2, ORAI2, MIR6846, REELD1, HSPA1B, SCO2, MS4A6A, SNHG32, IFITM2, TSPAN31, MMD, VEPH1, PPOX, RUFY3, LINC02416, DYNC1LI2, DEDD, RP1L1, RNU6-194P,
CATSPER4, RNU6-756P, MSN, FAM187B, CNN1, COX17, PHF19, GSDME, MIR8085, ERFE, QSOX2, EXOSC4, AIMP2, MIR26A1, PRCC, KLHL21, STAT2, SNORD13P3, TMEM54, HES5, PANK4, PMS2, MIR628, FEM1A, CASC3,
RUNX3, RN7SL218P, SNORD48, QPRT, MKNK1-AS1, SENP7, ANXA2R, RN7SL356P, DPEP2, RNF151, CSF1, ADGRG3, NEDD9, ANKRD61, ATP6V1G2, TRAC, PLCD3, ACBD4, SERP2, LTA, ZBTB35, AGBL5-IT1, SIMALR, C1orf226, LINC01907,
TBC1D14, MIR6743, ODF1, SYNGR3, RNU6-784P, HNF4A-AS1, MIR3646, SDAD1, MIR7848, DAO, MARK3, C1QTNF1-AS1, FASN, TSPOAP1-AS1, KIAA2013, TNIK, GARIN4, MYO1G, MIR8058, TENT5B, RNA5SP443, LINC00837, LONRF2, KLHDC7B, CTSL,
MIR3692, STIM1, MIR4687, HSD17B1, FBXL18, MIR6847, RNU6-921P, GMPS, LINC02289, TNPO3, LCN1, H1-2, H2BC3, H3C3, CEBPE, LGALS4, CHD2, UPK2, MIR6806, CPQ, MGAT4B, KISS1, IMMT, MIR4779, MRPL35,
RNU6-1310P, TFIP11, OR10H1, SLC37A2, LRIT3, NUDT19, RNU6-206P, RNU7-94P, H4C1, LINC02155, FAM53B-AS1, CASP7, RN7SL789P, VARS1, MIR6729, GTF2IRD1, BCL9L, KIF13B, MIR1181, FUCA2, RNU4-2, LINC01988, SYT5, RNU6-487P, NFKBIL1,
IFI16, MOB1B, VWA7, SNORA78, HEXIM1, RHOG, SYP-AS1, RNU4-42P, PIGB, SQSTM1, MIR3202-1, SNORD52, B2M, CD84, SAPCD1, RN7SKP174, RAB27A, PIGBOS1, IKBKE, RNU6-520P, PATL2, PEX12, SNHG30, SNORD7, AP2B1,
RNF139-DT, MYO1D, RNU6-1088P, RNU4-1, SIRT4, MYH9, SNHG9, H3C1, ATP6V1G2-DDX39B, RAD9A, TNF, UBE2F, GPBP1, COPG1, RPS2, RRP1, JAK1, SLC30A2, ZNF888, FLYWCH2, PLEK, RNF139, ZCWPW1, DCTN2, CACTIN,
UBE2F-SCLY, AEBP1, LINC01476, KREMEN1, RIC8A, RGS20, SAPCD1-AS1, POLH-AS1, SRSF4, AVPR2, BTBD2, MIR570, TTC39A, GMPPA, MIR3652, BET1L, MEPCE, MPIG6B, SYP, RN7SL62P, RN7SL685P, HSP90B1, TSHZ2, SNORA59A, TRAJ1,
BCAS4, RNU6-1006P, KLHL30-AS1, LINC02028, TTC7B, RNU6-1311P, ATP8A2, SNORA24B, ZC3HAV1, RNU6-1025P, MIR6503, BCL7C, CTF1, MFSD12, IGLV3-10, LINC01942, PPT1, GUK1, CPNE2, RNU6-742P, AHI1-DT, HPCAL4, MTFR2, AHI1, SLC4A2,
CD7, TBC1D7, FAM194C, MFN2, H1-1, KLHL29, RNU7-23P, RYBP, FBXL19, APEX1, MBD6, CNOT1, MIR762, KCND1, OSGEP, SDC4, RNU6-40P, VCL, MORC3, CAMKK2, KIF5A, TRAJ2, DDIT3, FBXL19-AS1, ABALON,
AHSG, LINC01412, RNU6-29P, PPIE, GPAA1, LINC01451, RNU6-542P, ALOX12-AS1, SOX7, OST4, EMILIN1, KHK, HMG20B, RNU6-880P, RNASEK, SNORA64, EDAR, APOF, RNASEK-C17orf49, LEP, SDE2, CDK5, DYNC2I1, MIR6749, ZNF771,
RAB3GAP2, C8orf74, SSH3, MIR29B2CHG, RNU7-38P, ECSIT, MORN3, RNU6-993P, RHOB, RN7SL507P, PPM1E, RNU6-436P, SPATA46, TMEM127, LINC02482, LTK, CADM3-AS1, RNA5SP60, ACKR1, MAGEA4, LINC01517, DNAI2, RNU6-1243P, RNF19B, SLC2A5,
CALML6, PKD1L2, RNA5SP479, MIR4640, SNORA10, PTPN18, ADGRD1-AS1, SCGB1A1, CIAO1, TRAJ3, PEAK3, KLHDC9, GPR20, TBX15, ACRBP, LINC02457, GALNT12, ARK2N, IFNAR2, FZD5, SLFN14, MIR7846, TNFRSF1B, DRC7, MIR4321,
BACC1, SUPT4H1, PLSCR2, RNU6-1101P, HMGA1P4, SET, MYL6B, MYL6, MIR616, NMT1, LINC02154, CEBPB, LINC02308, ATP6V1H, DYNC2I2, ACTL9, LINC01703, RANBP3, TBC1D20, RNA5SP450, NORAD, MFGE8, L2HGDH, NES, RNU1-65P,
BAG6, PRRC2A, SNORA38, MIR6832, APOM, USP39, C19orf12, ACSL6, MIR6784, CEBPB-AS1, USP21, DMAC2L, SERPINB1, PANDAR, ATP1B4, TM4SF19-AS1, PRF1, RN7SL466P, DYNLT2B

Transcription factor: ZNF589 (zinc finger protein 589)
